Organism: Homo sapiens
Source: miEAA, miRBase Pubmed precursor

microRNAs (41):
- hsa-mir-10a
- hsa-mir-10b
- hsa-mir-128-2
- hsa-mir-133b
- hsa-mir-16-1
- hsa-mir-16-2
- hsa-mir-181a-1
- hsa-mir-181a-2
- hsa-mir-181b-1
- hsa-mir-181b-2
- hsa-mir-181c
- hsa-mir-182
- hsa-mir-183
- hsa-mir-187
- hsa-mir-192
- hsa-mir-196a-1
- hsa-mir-196a-2
- hsa-mir-199a-1
- hsa-mir-199a-2
- hsa-mir-199b
- hsa-mir-203a
- hsa-mir-204
- hsa-mir-205
- hsa-mir-210
- hsa-mir-211
- hsa-mir-212
- hsa-mir-214
- hsa-mir-215
- hsa-mir-216a
- hsa-mir-217
- hsa-mir-218-1
- hsa-mir-218-2
- hsa-mir-219a-1
- hsa-mir-219a-2
- hsa-mir-221
- hsa-mir-222
- hsa-mir-223
- hsa-mir-34a
- hsa-mir-7-1
- hsa-mir-7-2
- hsa-mir-7-3

microRNA set: 12624257
